Naive B cell - Spleen
Homo sapiens, Enrichr library HuBMAP ASCTplusB augmented 2022

Set type: marker genes of a cell type
Resource: https://hubmapconsortium.github.io/ccf-asct-reporter/

Genes (103):
- TNFRSF17 (TNF receptor superfamily member 17)
- MYO7B (myosin VIIB)
- IGHV5-51 (immunoglobulin heavy variable 5-51)
- IGHV3-7 (immunoglobulin heavy variable 3-7)
- IGKV3-15 (immunoglobulin kappa variable 3-15)
- KLHL14 (kelch like family member 14)
- IGKV1-5 (immunoglobulin kappa variable 1-5)
- YBX3 (Y-box binding protein 3)
- TCL1A (TCL1 family AKT coactivator A)
- PNOC (prepronociceptin)
- IGLV8-61 (immunoglobulin lambda variable 8-61)
- IGLV4-69 (immunoglobulin lambda variable 4-69)
- IGLV3-21 (immunoglobulin lambda variable 3-21)
- IGHV4-39 (immunoglobulin heavy variable 4-39)
- IGKV1D-39 (immunoglobulin kappa variable 1D-39)
- ZNF860 (zinc finger protein 860)
- IGKV2-30 (immunoglobulin kappa variable 2-30)
- IGLV1-51 (immunoglobulin lambda variable 1-51)
- IGLV2-23 (immunoglobulin lambda variable 2-23)
- IGHV4-59 (immunoglobulin heavy variable 4-59)
- IGLV1-47 (immunoglobulin lambda variable 1-47)
- CD19 (CD19 molecule)
- FCER2 (Fc epsilon receptor II)
- TLR7 (toll like receptor 7)
- CD24 (CD24 molecule)
- IGHV3-23 (immunoglobulin heavy variable 3-23)
- IGLL5 (immunoglobulin lambda like polypeptide 5)
- FCRL1 (Fc receptor like 1)
- IGHV3-43 (immunoglobulin heavy variable 3-43)
- IGLV3-1 (immunoglobulin lambda variable 3-1)
- IGHV1-46 (immunoglobulin heavy variable 1-46)
- LILRA4 (leukocyte immunoglobulin like receptor A4)
- IGLV2-8 (immunoglobulin lambda variable 2-8)
- IGKV3-20 (immunoglobulin kappa variable 3-20)
- IGKV2-24 (immunoglobulin kappa variable 2-24)
- IGLC1 (immunoglobulin lambda constant 1)
- IGHV2-5 (immunoglobulin heavy variable 2-5)
- SOWAHD (sosondowah ankyrin repeat domain family member D)
- AC233755.2
- IGHV3-33 (immunoglobulin heavy variable 3-33)
- IGLC3 (immunoglobulin lambda constant 3 (Kern-Oz+ marker))
- IGKV3-11 (immunoglobulin kappa variable 3-11)
- TNFRSF13B (TNF receptor superfamily member 13B)
- IGLV7-46 (immunoglobulin lambda variable 7-46)
- CD40 (CD40 molecule)
- CD22 (CD22 molecule)
- SPIB (Spi-B transcription factor)
- IL4R (interleukin 4 receptor)
- IGLC2 (immunoglobulin lambda constant 2)
- IGHD (immunoglobulin heavy constant delta)
- CLEC17A (C-type lectin domain containing 17A)
- IGHV3-21 (immunoglobulin heavy variable 3-21)
- IGLV4-60 (immunoglobulin lambda variable 4-60)
- HLA-DOB (major histocompatibility complex, class II, DO beta)
- IGLC7 (immunoglobulin lambda constant 7)
- DENND5B (DENN domain containing 5B)
- CRIP3 (cysteine rich protein 3)
- IGKV4-1 (immunoglobulin kappa variable 4-1)
- LCN10 (lipocalin 10)
- IGHV1-69-2 (immunoglobulin heavy variable 1-69-2)
- IGKV2D-29 (immunoglobulin kappa variable 2D-29)
- DIRAS1 (DIRAS family GTPase 1)
- IGLV6-57 (immunoglobulin lambda variable 6-57)
- FCRLA (Fc receptor like A)
- IGLV3-25 (immunoglobulin lambda variable 3-25)
- IGKV1D-8 (immunoglobulin kappa variable 1D-8)
- IGLV9-49 (immunoglobulin lambda variable 9-49)
- IGLV3-9 (immunoglobulin lambda variable 3-9)
- IGLV5-45 (immunoglobulin lambda variable 5-45)
- CHL1 (cell adhesion molecule L1 like)
- CR2 (complement C3d receptor 2)
- IGKV1-16 (immunoglobulin kappa variable 1-16)
- TLR10 (toll like receptor 10)
- PRAMENP (PRAME N-terminal like, pseudogene)
- IGHV3-53 (immunoglobulin heavy variable 3-53)
- IGKV2D-28 (immunoglobulin kappa variable 2D-28)
- IGHV4-34 (immunoglobulin heavy variable 4-34)
- IGLV1-40 (immunoglobulin lambda variable 1-40)
- IGLV2-11 (immunoglobulin lambda variable 2-11)
- IGHV6-1 (immunoglobulin heavy variable 6-1)
- IGKV1-8 (immunoglobulin kappa variable 1-8)
- IGLV3-19 (immunoglobulin lambda variable 3-19)
- VPREB3 (V-set pre-B cell surrogate light chain 3)
- IGHV1-18 (immunoglobulin heavy variable 1-18)
- IGLV1-44 (immunoglobulin lambda variable 1-44)
- FCRL2 (Fc receptor like 2)
- IGLV2-14 (immunoglobulin lambda variable 2-14)
- IGKV1-33 (immunoglobulin kappa variable 1-33)
- ABCB4 (ATP binding cassette subfamily B member 4)
- IGHV5-78 (immunoglobulin heavy variable 5-78 (pseudogene))
- IGHM (immunoglobulin heavy constant mu)
- BLNK (B cell linker)
- CH17-60O17.5
- IGHV1-2 (immunoglobulin heavy variable 1-2)
- IGKC (immunoglobulin kappa constant)
- IGHV2-70 (immunoglobulin heavy variable 2-70)
- MS4A1 (membrane spanning 4-domains A1)
- FAM177B (family with sequence similarity 177 member B)
- IGLV7-43 (immunoglobulin lambda variable 7-43)
- IGLV3-27 (immunoglobulin lambda variable 3-27)
- CDK14 (cyclin dependent kinase 14)
- CD79A (CD79a molecule)
- IGLV3-10 (immunoglobulin lambda variable 3-10)
